# Schwann cell - Skin

Organism: Homo sapiens
Source: Enrichr library HuBMAP ASCTplusB augmented 2022
Set type: marker genes of a cell type
Resource: https://hubmapconsortium.github.io/ccf-asct-reporter/

Genes (102):
ADCY5, ADGRB1, ALPK3, ANXA8, ANXA8L1, AOC3, ARHGEF16, B4GALNT3, C15orf62, C19orf33, CACNA2D2, CADM4, CARMIL3, CDC42BPG, CGN, CLCA2, COL17A1, COL9A3, CRACR2B, CSTA, DIPK1B, DMTN, DSG3, EDA, EPS8L1,
EXOC3L1, FBXL16, FGF11, FGFBP1, FLT4, GJA4, GJB2, GJB3, GJB5, GLB1L2, GPR87, HID1, HSPA12B, IGFL1, ITGB4, KCNC3, KCNK5, KCNQ4, KIF26A, KRT14, KRT16, KRT16P6, KRT17, KRT5, KRT6A,
KRT6B, KRT6C, LDHD, LGI4, LHX6, LINGO1, LMTK1, LMTK3, MPZ, N4BP3, NBEAL2, NGFR, NKD1, NOS3, NPR1, NRG2, PCDH1, PCDH12, PDE2A, PDGFB, PDZD4, PHF24, PKP3, PPFIA3, PTP4A3,
RAP1GAP, RHPN1, RIMS3, S100A14, S100A2, S100A8, SEMA3G, SERPINB5, SFN, SLC37A1, SLPI, SOX15, SPNS2, SPRR1A, SPRR1B, SRCIN1, TLE2, TMEM74B, TNS4, TRABD2B, TRIM29, TSPAN15, TSPAN33, USP2, VSIG10L,
VWA1, VWF
